# MP_CLEFT_SECONDARY_PALATE

Organism: Mus musculus
Source: MSigDB 2026.2.Mm, Mammalian Phenotype Ontology

congenital fissure of the tissues normally uniting to form the secondary palate

Members (127):
- Fign (fidgetin)
- Cdkn1c (cyclin dependent kinase inhibitor 1C)
- Jmjd6 (jumonji domain containing 6)
- Rspo2 (R-spondin 2)
- Sfn (stratifin)
- Irf6 (interferon regulatory factor 6)
- Six2 (sine oculis-related homeobox 2)
- Gas1 (growth arrest specific 1)
- Kcnj2 (potassium inwardly-rectifying channel, subfamily J, member 2)
- Chrd (chordin)
- Fgfr2 (fibroblast growth factor receptor 2)
- Myh10 (myosin, heavy polypeptide 10, non-muscle)
- Meox2 (mesenchyme homeobox 2)
- Esrp1 (epithelial splicing regulatory protein 1)
- Gsk3b (glycogen synthase kinase 3 beta)
- Tgfbr3 (transforming growth factor, beta receptor III)
- Prrx1 (paired related homeobox 1)
- Shox2 (SHOX homeobox 2)
- Hand2 (heart and neural crest derivatives expressed 2)
- Bpnt2 (3'(2'), 5'-bisphosphate nucleotidase 2)
- Skor2 (SKI family transcriptional corepressor 2)
- Tbx2 (T-box 2)
- Specc1l (sperm antigen with calponin homology and coiled-coil domains 1-like)
- Nosip (nitric oxide synthase interacting protein)
- Osr2 (odd-skipped related 2)
- Cask (calcium/calmodulin dependent serine protein kinase)
- Golgb1 (golgin B1)
- Lhx8 (LIM homeobox protein 8)
- Msx1 (msh homeobox 1)
- Pds5b (PDS5 cohesin associated factor B)
- Chd7 (chromodomain helicase DNA binding protein 7)
- Rad23b (RAD23 homolog B, nucleotide excision repair protein)
- Pak1ip1 (PAK1 interacting protein 1)
- Dlx5 (distal-less homeobox 5)
- Fuz (fuzzy planar cell polarity protein)
- Gad1 (glutamate decarboxylase 1)
- Grb2 (growth factor receptor bound protein 2)
- Foxf2 (forkhead box F2)
- Tbx10 (T-box 10)
- Pbx1 (pre B cell leukemia homeobox 1)
- Dph1 (diphthamide biosynthesis 1)
- Efnb1 (ephrin B1)
- Hs2st1 (heparan sulfate 2-O-sulfotransferase 1)
- Fras1 (Fraser extracellular matrix complex subunit 1)
- Sim2 (single-minded family bHLH transcription factor 2)
- Snai2 (snail family zinc finger 2)
- Crkl (Crk like proto-oncogene, adaptor protein)
- Slc32a1 (solute carrier family 32 (GABA vesicular transporter), member 1)
- Ntn1 (netrin 1)
- Tbx3 (T-box 3)
- Pds5a (PDS5 cohesin associated factor A)
- Ryr1 (ryanodine receptor 1, skeletal muscle)
- Ror2 (receptor tyrosine kinase-like orphan receptor 2)
- Sh3pxd2a (SH3 and PX domains 2A)
- Kat6a (K(lysine) acetyltransferase 6A)
- Gab1 (growth factor receptor bound protein 2-associated protein 1)
- Dlx2 (distal-less homeobox 2)
- Ctnnbip1 (catenin beta interacting protein 1)
- Arhgap29 (Rho GTPase activating protein 29)
- Ednrb (endothelin receptor type B)
- Adgra2 (adhesion G protein-coupled receptor A2)
- Itgav (integrin alpha V)
- Fgf18 (fibroblast growth factor 18)
- Prdm16 (PR domain containing 16)
- Dlg1 (discs large MAGUK scaffold protein 1)
- Cdk13 (cyclin dependent kinase 13)
- Gskip (GSK3B interacting protein)
- Fst (follistatin)
- Eya1 (EYA transcriptional coactivator and phosphatase 1)
- Rfng (RFNG O-fucosylpeptide 3-beta-N-acetylglucosaminyltransferase)
- Sp8 (trans-acting transcription factor 8)
- Tcof1 (treacle ribosome biogenesis factor 1)
- Pitx1 (paired-like homeodomain transcription factor 1)
- Tmem107 (transmembrane protein 107)
- Prickle1 (prickle planar cell polarity protein 1)
- Mn1 (Mn1 proto-oncogene, transcriptional regulator)
- Hoxa2 (homeobox A2)
- Ptch1 (patched 1)
- Pdgfra (platelet derived growth factor receptor, alpha polypeptide)
- Tgfb2 (transforming growth factor, beta 2)
- Sox5 (SRY (sex determining region Y)-box 5)
- Pdgfc (platelet-derived growth factor, C polypeptide)
- Ccn2 (cellular communication network factor 2)
- Hhat (hedgehog acyltransferase)
- Loxl3 (lysyl oxidase-like 3)
- Fgfr1 (fibroblast growth factor receptor 1)
- Bnc2 (basonuclin zinc finger protein 2)
- Luzp1 (leucine zipper protein 1)
- Tbx22 (T-box 22)
- Mnt (max binding protein)
- Tbx1 (T-box 1)
- Crebbp (CREB binding protein)
- Fgf10 (fibroblast growth factor 10)
- Chuk (conserved helix-loop-helix ubiquitous kinase)
- Phc1 (polyhomeotic 1)
- Fgf9 (fibroblast growth factor 9)
- Tgfb3 (transforming growth factor, beta 3)
- Dhrs3 (dehydrogenase/reductase 3)
- Flna (filamin, alpha)
- Zeb1 (zinc finger E-box binding homeobox 1)
- Kcnj13 (potassium inwardly-rectifying channel, subfamily J, member 13)
- Ift88 (intraflagellar transport 88)
- Sox9 (SRY (sex determining region Y)-box 9)
- Gli2 (GLI-Kruppel family member GLI2)
- Pkdcc (protein kinase domain containing, cytoplasmic)
- Pax9 (paired box 9)
- Arl6 (ADP-ribosylation factor-like 6)
- Sox2 (SRY (sex determining region Y)-box 2)
- Ripk4 (receptor-interacting serine-threonine kinase 4)
- Wdr19 (WD repeat domain 19)
- Ryk (receptor-like tyrosine kinase)
- Dhcr7 (7-dehydrocholesterol reductase)
- Wiz (widely-interspaced zinc finger motifs)
- Cacna1s (calcium channel, voltage-dependent, L type, alpha 1S subunit)
- Zfhx4 (zinc finger homeodomain 4)
- Runx2 (runt related transcription factor 2)
- Jag2 (jagged 2)
- Inhba (inhibin beta-A)
- Col2a1 (collagen, type II, alpha 1)
- Crk (Crk proto-oncogene, adaptor protein)
- Foxc2 (forkhead box C2)
- Memo1 (mediator of cell motility 1)
- Hyal2 (hyaluronoglucosaminidase 2)
- Trps1 (transcriptional repressor GATA binding 1)
- Sumo1 (small ubiquitin-like modifier 1)
- Ift172 (intraflagellar transport 172)
- Satb2 (special AT-rich sequence binding protein 2)

Exact source: MP:0009890
